decreased white adipose tissue mass
Rattus norvegicus, Rat Genome Database, Mammalian Phenotype annotations

decreasd physical bulk or volume of white adipose tissue

Identifier: MP:0014146
Synonyms: decreased WAT mass; reduced white adipose tissue mass
Parent terms: is a abnormal white adipose tissue mass

Genes whose perturbation gives this phenotype (1):
- Pmch (pro-melanin-concentrating hormone): PMID:23555928
